insulin-responsive compartment
Danio rerio, Gene Ontology annotations

A small membrane-bounded vesicle that releases its contents by exocytosis in response to insulin stimulation; the contents are enriched in GLUT4, IRAP and VAMP2.

Identifier: GO:0032593
Synonyms: GLUT4 storage compartment
Parent terms: is a secretory granule
Aspect: cellular component
Evidence codes: IBA biological aspect of ancestor; ISS sequence or structural similarity

Genes annotated directly (3):
- rab4b (RAB4B, member RAS oncogene family): is active in, IBA
- rab4a (RAB4a, member RAS oncogene family): is active in, IBA
- rab13 (RAB13, member RAS oncogene family): located in, ISS
